PMC2134838__F2
Homo sapiens, Harmonizome dataset PFOCR Pathway Figure Associations 2024

ALTERNATE ROUTES FOR DRUG DELIVERY TO THE CELL INTERIOR (Pathway Figure Optical Character Recognition, )

Study: PMC2134838
Link: https://pfocr.wikipathways.org/figures/PMC2134838__F2.html
Set type: pathway
Association: protein-pathway associations extracted from figures in published literature
Measurement: association by literature curation

Genes (7):
- VAMP4 (vesicle associated membrane protein 4)
- VTI1A (vesicle transport through interaction with t-SNAREs 1A)
- GPI (glucose-6-phosphate isomerase)
- VAMP3 (vesicle associated membrane protein 3)
- YKT6 (YKT6 vesicular SNARE protein)
- CAT (catalase)
- RAB6A (RAB6A, member RAS oncogene family)
